Organism: Homo sapiens
Source: Harmonizome dataset GO Biological Process Annotations 2015
Set type: biological process

Genes (531):
CHRNA3, LRRC4C, CTNNA1, LIF, NEFL, CACNA1A, MAPK8IP3, VEGFC, PREX1, OPCML, SLIT2, SNX3, PRKCI, COBL, DBN1, SMO, CDK5RAP2, IST1, FES, DLX2, TIMP2, TBX6, SNAP25, DLL3, TP73,
RUFY3, BMP7, CDK5RAP1, EOMES, PTK2, DSCAM, IGSF5, OLFM1, CRX, LPAR1, OBSL1, CNTN2, SEMA4D, STK25, ASPA, SCRT2, ADRA2B, FEZ1, PLK5, RAP1A, FOXA2, SCN1B, FOXA1, ARHGEF2, PROX1,
TSPO, KEL, NTRK3, LIG4, GRM5, PPARG, PER2, HOOK3, TRIM32, TIAM1, MAPT, DPYSL2, NEUROD2, GATA3, CNR1, IL1RAPL1, NOTCH1, OMG, GDI1, SHTN1, CDK5, PTK7, SPHK1, SEMA3A, ITPKA,
SOX9, BIN1, S1PR5, DLX1, ATOH1, PSEN1, PLAG1, DRD3, TTL, OTP, IGLON5, SPEN, IL6, PCM1, NAP1L2, PACSIN1, NLGN1, GORASP1, HMG20A, DCC, STMN2, CFL1, ASCL1, FGF13, RARA,
MBP, METRN, SOX3, SETX, ID4, NDEL1, NEFM, KIT, ISL2, NKX6-2, ISLR2, FN1, NPTN, VWC2, MAG, KANK1, SLIT1, DYNLT1, CAPRIN1, PTK2B, PRKCH, FEZF2, SS18L1, MAP1B, ENC1,
DPYSL3, HEYL, RAPGEF1, NR2E1, FRMD7, HES5, SKI, SOX2, ARHGEF1, CIB1, GDPD5, DISC1, NUMB, LTA, YWHAH, SIX1, NCOA1, RGS6, TFAP2A, KNDC1, GPR37L1, NKX2-2, BMP6, NCS1, BMP5,
BMP4, PQBP1, CNTN4, ADRA2C, GATA2, RET, PRPF19, DVL1, SERPINF1, UNC5D, CAMK1, KATNA1, NEGR1, SPOCK1, CXCL12, TGIF1, ULK4, CPEB3, PLK2, MIB1, PTPRD, ATF1, RELA, ROBO1, VIM,
OLIG2, TRIM67, CLCF1, DICER1, LSAMP, LRP8, TLX3, EPHA3, CDK5R1, DNMT3B, HOXA2, SRF, ULK2, CDKL3, DTX1, BMP2, SCRT1, SHOX2, CHRNB2, NDNF, LRRK2, MAGI2, NEUROG3, PAQR3, XRCC6,
TBR1, ABL2, ARHGAP35, GNRH1, ULK1, SORL1, RND2, STK11, ACSL6, KCTD11, BMAL1, RTN4, DMRTA2, WNT3, GLI2, SRGAP2, COL3A1, ANAPC2, TNIK, BCL6, ARHGAP4, EPHB3, WNT3A, CDC50A, ADCY6,
SOX5, FYN, FUOM, APOE, LRP4, BRINP3, MT3, PBX1, GPRC5B, TWF2, NKX2-5, ITGB1, SEMA5A, NGF, IFNG, ANKRD1, TCF7L2, CCDC88A, ZFHX3, HIF1A, NEUROG1, SOX8, BRINP2, RAPGEF2, CHD7,
OPRM1, CTNNB1, CAMK2B, TRPV2, BCL11B, IL2, GDF5, HAP1, LYN, NTF3, SIRT2, SLC6A4, FLRT2, LIMK1, PLXNA3, SOX10, SYNGAP1, NTN1, LZTS1, PLXNB2, SSH1, AVIL, PTK6, BCL2, ASPM,
ATP8A2, TLE6, EFNA1, ASCL2, EPHA4, LGALS1, STAR, TP53, CUX2, FGFR3, ARHGDIA, IRX3, SCARF1, BMERB1, DNM2, SOX11, BRINP1, FZD3, FKBP4, RNF6, DAB2IP, PMP22, TNFRSF12A, SKIL, DIXDC1,
MAN2A1, RELN, TNFRSF21, AKT1, NF1, SDC2, BMPR2, GFAP, IL6ST, HDAC2, HGF, POU3F2, ARF6, NEURL1, PTPRO, SMARCD3, SARM1, EDNRB, VAX1, GRIN1, CDH1, AMIGO1, TGFB1, GSK3B, ETV5,
CAMK1D, POU4F1, DLL1, RAB11A, KIDINS220, ILK, TENM4, DRAXIN, CDH4, XRCC4, ATF5, NREP, SIPA1L1, XRCC2, ARSB, RARB, RNF10, NEDD4, CTDSP1, KLK6, KIF13B, APP, LBX1, LPAR3, SSH3,
NSMF, SRCIN1, SOX14, PDLIM5, NDRG4, APBB1, BMPR1A, ECT2, GDF7, LINGO1, SPAG9, CYB5D2, NLGN3, NEUROD1, CRP, CDKL5, HOXB3, MED1, REST, PALM, RAB17, VEGFA, DCT, WDR1, CDON,
ZSWIM6, NRP1, MEGF8, SLC39A12, FERD3L, INPP5J, CTTN, NTM, VLDLR, SMAD1, EPHB2, FGFR1, SEMA4F, SERPINE2, GLI3, NOTCH3, GRID2, MYCN, ID2, DUOXA1, KLK8, MEIS1, MMD2, SNW1, GSX2,
SHH, F2, TRPV4, HEY2, YWHAG, HES1, GPRASP3, SEMA7A, RAP1GAP2, NKX6-1, SHANK1, CHN1, ZHX2, MACF1, DGUOK, WNT7A, DOCK7, XRCC5, BDNF, TLR2, ADGRG1, TTC3, MARK2, PHOX2B, SRGAP2C,
DRD2, ZNF335, HES3, HMG20B, VWC2L, MOB2, SSH2, CDC20, RNF112, CDK5RAP3, PLXNA4, GOLGA4, XK, CXCR4, CBFA2T2, CNTF, UBE2V2, CNTN1, SIX3, RTN4R, NOG, CDK1, GPER1, GFI1, SPP1,
SPART, RAP2A, WDR36, EPO, SALL1, SNAPIN, ISL1, CIT, EYA1, EZH2, CALR, PAFAH1B1, NRCAM, SHANK3, CFL2, LIN28A, NR2F1, PAX6, LMX1A, CUX1, NEUROG2, NUMBL, BARHL2, CUL7, PRKD1,
WNT5A, FKBP1B, BEND6, ITM2C, ZNF488, TCF12, ELL3, NTRK2, PTPRZ1, LTK, RHOA, NGFR, FEZF1, ITGA3, ACTR3, FBXW8, PLXNB1, SEZ6, MMD, TCF3, THY1, RGS14, NGEF, KIAA0319, NTF4,
TRIM11, FIG4, JAG1, STK24, MGLL, NTRK1, GPR173, CAPRIN2, ZEB1, DLL4, DUSP10, TNR, LMTK1, KIF20B, GDF6, TCF4, HOXD3, TENM3, ZNF536, ROBO2, PTPRG, SEMA3F, KATNB1, PAK3, PTEN,
ADCYAP1, RMP64, TLX2, DAB1, MEF2C, STAT3

Gene list: regulation of neurogenesis
Any process that modulates the frequency, rate or extent of neurogenesis, the origin and formation of neurons. (Gene Ontology, GO_0050767)
Link: http://amigo.geneontology.org/amigo/term/GO:0050767
